Gene list: insulin receptor signaling pathway (GO:0008286)
Species: Danio rerio
Database: FishEnrichr library GO Biological Process 2018
Set type: genes annotated to a Gene Ontology biological process

Genes (21):
irs2b, znf106a, pik3r1, foxo6a, si:ch73-335l21, pik3r3a, znf106b, foxo3b, foxo1b, irs1, irs2a, pik3r2, si:ch211-197l9, foxo1a, si:ch211-284e13, pik3r3b, foxo4, foxo6b, mtcl2, foxo3a, irs4a
